Disease: Chemotherapy-Related Cognitive Impairment
Species: Homo sapiens
Database: Rat Genome Database disease ontology annotations
Description: The diminished or impaired mental and/or intellectual function associated with the chemical treatment of cancer. (MESH)
Identifier: DOID:9001749
Synonyms: Chemobrain; Chemo-Fog; Chemotherapy-Induced Cognitive Dysfunction; Chemotherapy-Induced Cognitive Impairment; Chemotherapy-Related Cognitive Dysfunction
Parent terms: is a Cognitive Dysfunction; is a Drug-Related Side Effects and Adverse Reactions
Evidence codes: ISO sequence orthology

Genes annotated directly (4):
- RELA (RELA proto-oncogene, NF-kB subunit): treatment, ISO PMID:36708885
- IL1B (interleukin 1 beta): treatment, ISO PMID:36708885
- HMGB1 (high mobility group box 1): treatment, ISO PMID:36708885
- AGER (advanced glycosylation end-product specific receptor): treatment, ISO PMID:36708885
